Organism: Caenorhabditis elegans
Source: WormEnrichr library GO Biological Process 2018
Set type: genes annotated to a Gene Ontology biological process

Genes (27):
- aat-5 (Amino Acid Transporter)
- slc-36.5 (Amino acid transporter transmembrane domain-containing protein)
- Y59H11AR.4 (Amino acid transporter transmembrane domain-containing protein)
- aat-9 (Amino acid transporter)
- aat-6 (Amino acid transporter protein 6)
- R02F2.8 (Amino acid transporter transmembrane domain-containing protein)
- aat-3 (Large neutral amino acids transporter small subunit 1)
- slc-36.1 (Amino acid transporter transmembrane domain-containing protein)
- skat-1 (putative amino acid transporter skat-1)
- aat-1 (Large neutral amino acids transporter small subunit 1)
- unc-47 (Vesicular GABA transporter)
- slc-25A10 (Mitochondrial dicarboxylate carrier)
- aat-7 (Amino Acid Transporter)
- Y4C6B.2 (Amino acid transporter transmembrane domain-containing protein)
- slc-36.4 (Amino acid transporter transmembrane domain-containing protein)
- slc-36.3 (Amino acid transporter transmembrane domain-containing protein)
- Y18D10A.23 (Amino acid transporter transmembrane domain-containing protein)
- F13H10.3 (Amino acid transporter transmembrane domain-containing protein;Sodium-coupled neutral amino acid transporter 9 homolog)
- aat-4 (Amino acid transporter)
- atgp-2 (Glycosyl hydrolase family 13 catalytic domain-containing protein)
- aat-2 (Amino Acid Transporter)
- Y32F6A.4 (Amino acid transporter transmembrane domain-containing protein)
- atgp-1 (Aamy domain-containing protein;alpha-glucosidase)
- Y51F10.4 (Aa_trans domain-containing protein;Amino acid transporter transmembrane domain-containing protein)
- aat-8 (Amino acid transporter)
- F21D12.3 (Amino acid transporter transmembrane domain-containing protein)
- slc-36.2 (Amino acid transporter transmembrane domain-containing protein)

Gene set: carboxylic acid transmembrane transport (GO:1905039)
